# sevoflurane

Organism: Homo sapiens
Source: DSigDB
Evidence: text mining of abstracts

Genes named with it (43):
- ALB (albumin): PMID 23462192, 21336587, 24701585, 24527444, 20442581, 23027225
- ARSA (arylsulfatase A): PMID 25056252, 20569431, 21988202, 21199120, 21489770, 20868964
- ATP8A2 (ATPase phospholipid transporting 8A2): PMID 23311890, 24248633, 23442607, 23011098, 22415082, 22275139
- AURKB (aurora kinase B): PMID 23564155, 21389746, 23495897, 21409351, 23846413, 21113194
- BAG3 (BAG cochaperone 3): PMID 22440372, 23370095, 22310192, 22430744, 22701339, 21057612
- BCL2 (BCL2 apoptosis regulator): PMID 23471662, 23065200, 22094093, 23456031, 24929064, 23469855
- CA3 (carbonic anhydrase 3): PMID 24400105, 20548169, 23591069, 22535834, 22728782
- CASP3 (caspase 3): PMID 21975816, 24194194, 21293251, 24725211, 23889296, 23619170
- CFB (complement factor B): PMID 21542967, 22702144, 23384523, 22388705, 21688653, 24979518
- CSF2 (colony stimulating factor 2): PMID 22315327, 19593146, 22672766, 21991729, 20933036, 22428485
- CYREN (cell cycle regulator of NHEJ): PMID 22230769, 22885606, 24814202, 22187339, 25050866
- FEZF1 (FEZ family zinc finger 1): PMID 20863927, 21935686, 24499959, 22057309, 23984566, 21372503
- FLVCR1 (FLVCR choline and heme transporter 1): PMID 22025947, 21786524, 22399124, 21861422, 22949975
- GPX1 (glutathione peroxidase 1): PMID 21705298, 20935031, 20442581, 21385986, 20485961, 24760030
- HBB (hemoglobin subunit beta): PMID 23220007, 20456112, 22870360, 24697984, 20442648, 23411483
- HMOX1 (heme oxygenase 1): PMID 22580326, 22580326, 23515704, 24691522, 24691522, 20704551
- ICAM1 (intercellular adhesion molecule 1): PMID 23317886, 21336587, 20871155, 20871155, 20693879, 20936719
- IDE (insulin degrading enzyme): PMID 24580743, 20807582, 22166375, 23971735, 20816812, 23846413
- IL10 (interleukin 10): PMID 21651869, 22210172, 21763251, 21857497, 20158893, 23515704
- IL6 (interleukin 6): PMID 23314110, 22777067, 24907647, 23314109, 21651869, 23604542
- INS (insulin): PMID 22790573, 20495293, 25030850, 19819119, 22606402, 23868888
- IRF6 (interferon regulatory factor 6): PMID 24299917, 21196338, 21239603, 23124245, 20720514, 20828721
- LDHA (lactate dehydrogenase A): PMID 23756731, 22094093, 22405525, 21607040, 23382826, 20655305
- MAPK3 (mitogen-activated protein kinase 3): PMID 20038442, 22288781, 23471662, 24276754, 23756731, 20177944
- MMP2 (matrix metallopeptidase 2): PMID 24440777, 24440777, 22349744, 21622106, 23639227
- MMP9 (matrix metallopeptidase 9): PMID 22206712, 22206712, 22349744, 22011328, 23639227, 22739763
- MPO (myeloperoxidase): PMID 20871155, 22475355, 23057425, 23057425, 21763251, 24369442
- OPTN (optineurin): PMID 22824074, 21651869, 21979104, 20442581, 21399490, 23295714
- PER2 (period circadian regulator 2): PMID 21195744, 22902991, 23555676, 24498074, 22171092
- PLXNA3 (plexin A3): PMID 21738844, 22274735, 23707567, 22075345, 23294420, 24557102
- POMC (proopiomelanocortin): PMID 20545874, 23090102, 20522354, 23837943, 20363724, 20363724
- PR@: PMID 24624271, 21982167, 23834410, 21704330, 20877703, 20036388
- PTK2B (protein tyrosine kinase 2 beta): PMID 22288781, 20217242, 20217242, 21969194, 23848060, 23266287
- RHO (rhodopsin): PMID 22684245, 22139614, 22656687, 24117114, 20390306, 23162406
- RYR1 (ryanodine receptor 1): PMID 21799395, 21804810, 23571639, 20431982, 23957432, 23957432
- SETD2 (SET domain containing 2, histone lysine methyltransferase): PMID 24599264, 21763251, 22011328, 23097573, 22580326
- SGSM3 (small G protein signaling modulator 3): PMID 24507675, 21210883, 20584682, 23608774, 20650793, 22952103
- SHBG (sex hormone binding globulin): PMID 22428493, 20863927, 21957613, 23458037, 21937996
- SLC17A5 (solute carrier family 17 member 5): PMID 22924040, 24341036, 21607040, 21920209, 21710767
- SLC25A20 (solute carrier family 25 member 20): PMID 24518287, 20875045, 22507597, 20563856, 21799395, 20548169
- SLC6A3 (solute carrier family 6 member 3): PMID 20385571, 21241667, 20548169, 21497611, 21390166, 22925739
- SLC7A1 (solute carrier family 7 member 1): PMID 20189594, 20845670, 21385986, 20655305, 20485961, 24760030
- TNF (tumor necrosis factor): PMID 20705789, 22870360, 24907647, 20442581, 23295714, 20828721
